Organism: Homo sapiens
Source: miEAA, NPInter precursor

microRNAs (2):
hsa-mir-150 hsa-mir-216b

microRNA set: CCL27
